UV-damage excision repair (GO:0070914)
Mus musculus, miEAA, GO Annotations indirect mature

microRNAs (32):
- mmu-miR-34a-5p
- mmu-miR-124-3p
- mmu-miR-295-3p
- mmu-miR-146b-5p
- mmu-miR-1971
- mmu-miR-150-5p
- mmu-miR-1981-5p
- mmu-miR-302d-3p
- mmu-miR-7b-5p
- mmu-miR-3110-5p
- mmu-miR-105
- mmu-miR-195a-5p
- mmu-miR-29b-3p
- mmu-miR-22-3p
- mmu-miR-204-5p
- mmu-miR-200a-3p
- mmu-miR-291a-3p
- mmu-miR-217-5p
- mmu-miR-5125
- mmu-miR-302a-3p
- mmu-miR-5127
- mmu-miR-138-5p
- mmu-miR-17-5p
- mmu-miR-223-3p
- mmu-miR-294-3p
- mmu-miR-9-5p
- mmu-miR-141-3p
- mmu-miR-302b-3p
- mmu-miR-1964-5p
- mmu-miR-541-5p
- mmu-miR-199a-5p
- mmu-miR-664-3p
